# Human rhinovirus A57 2C

Organism: Homo sapiens
Source: Enrichr library Virus-Host PPI P-HIPSTer 2020
Set type: human proteins that interact, or are predicted to interact, with a virus or viral protein
Resource: http://phipster.org/

Genes (21):
- PSMC5 (proteasome 26S subunit, ATPase 5)
- SRC (SRC proto-oncogene, non-receptor tyrosine kinase)
- PSMC6 (proteasome 26S subunit, ATPase 6)
- TAP2 (transporter 2, ATP binding cassette subfamily B member)
- GRB2 (growth factor receptor bound protein 2)
- TERF1 (telomeric repeat binding factor 1)
- VCP (valosin containing protein)
- TERF2 (telomeric repeat binding factor 2)
- BRCA1 (BRCA1 DNA repair associated)
- ATM (ATM serine/threonine kinase)
- ATP5F1A (ATP synthase F1 subunit alpha)
- RUVBL1 (RuvB like AAA ATPase 1)
- PSMC4 (proteasome 26S subunit, ATPase 4)
- PAICS (phosphoribosylaminoimidazole carboxylase and phosphoribosylaminoimidazolesuccinocarboxamide synthase)
- STAT3 (signal transducer and activator of transcription 3)
- PSMD4 (proteasome 26S subunit ubiquitin receptor, non-ATPase 4)
- TK1 (thymidine kinase 1)
- PSMC1 (proteasome 26S subunit, ATPase 1)
- STAT1 (signal transducer and activator of transcription 1)
- ATP6V1B2 (ATPase H+ transporting V1 subunit B2)
- PSMC2 (proteasome 26S subunit, ATPase 2)
